microRNA set: cellular component (GO:0005575)
Species: Rattus norvegicus
Database: miEAA, GO Annotations indirect mature

microRNAs (18):
rno-miR-101b-3p, rno-miR-106b-5p, rno-miR-127-3p, rno-miR-130b-3p, rno-miR-133a-3p, rno-miR-151-5p, rno-miR-17-5p, rno-miR-182, rno-miR-200a-3p, rno-miR-21-5p, rno-miR-29a-3p, rno-miR-29b-3p, rno-miR-29c-3p, rno-miR-378a-3p, rno-miR-378a-5p, rno-miR-499-5p, rno-miR-672-5p, rno-miR-96-5p
